SOX9
Homo sapiens, Harmonizome dataset JASPAR Predicted Human Transcription Factor Targets 2025

SRY (sex determining region Y)-box 9. The protein encoded by this gene recognizes the sequence CCTTGAG along with other members of the HMG-box class DNA-binding proteins. It acts during chondrocyte differentiation and, with steroidogenic factor 1, regulates transcription of the anti-Muellerian hormone (AMH) gene. Deficiencies lead to the skeletal malformation syndrome campomelic dysplasia, frequently with sex reversal. [provided by RefSeq, Jul 2008] (NCBI Entrez Gene Database, 6662)

Link: https://ncbi.nlm.nih.gov/gene/6662
Set type: transcription factor
Association: target gene-transcription factor associations predicted using known transcription factor binding site motifs
Measurement: association by computational motif search

Genes (1461):
H4C15 SLC39A13-AS1 NT5C1B-RDH14 RHOB BUB1B-PAK6 H3C7 PLA2G5 DDX3Y OR2T5 GPHRA PCDHA11 SRSF8 COPS5 OR4M2B ITFG1 H2AC11 OR4M1 FFAR3 SLC22A13 ACOD1 PROC OR5M1 ALDH1A3 KRTAP5-11 CORO7-PAM16
YLPM1 TMEM139 TINAGL1 SLC38A1 FGB TMPRSS11D ETV2 AKR1C4 OR5D3 MPZL1 H2BC4 KRTAP5-7 GRID2 CDY1B MAPRE2 CDY2B CD46 SFT2D2 SLC13A1 MID2 UBE2E3 BBOX1 NANOGP8 ADH7 SLX4IP
STRIT1 ARLN KCNU1 OR8K1 ADRA1B OS9 OPN1MW3 FAM110B NDP MMP7 DSCAM NIPA1 PLCZ1 TXLNA KRTAP19-7 MMP2 MOV10 VN1R1 MYL3 SACS ICOS TDO2 CAPN3 ATAT1 SCGB1C2
UTS2R SPC25 OR4D2 PCDHB6 HSFY1 GRSF1 PMCH IQCF1 AKAP13 KLHL41 KDM4F VPS45 BCAT1 UBQLN2 ATG10 APOBEC1 CR1L LRRC28 MPG SENP5 TOMM20L RAPGEF3 MMAB AFM OR8B3
OR10AG1 SELENOP OR8B2 RTRAF UGT2A2 ATXN3L KCNH8 C1GALT1 EFCAB3 TTLL10 OR5AS1 ACVR1B GSTA1 GSTA2 CD40LG LURAP1L ZSWIM5 TANK PCDHA13 CFC1B RIMKLB CAPN1 DAND5 RAD51D ACSM3
BTN3A3 SAMSN1 KDM4A TSPAN13 OR10A4 ASIC5 ARSF VDAC2 ABRAXAS1 ELP4 RPL35A IMMP1L HACD3 TUBA3C ERICH2 CCDC39 ASB4 CPAMD8 MIURF KLHL8 SPNS3 OR1K1 VAPB GARIN1B OR8A1
MINDY4B CCZ1B VCAM1 TREML1 CCL7 ZBBX KRTAP19-4 LRRC70 GARS1 VCX OR6C6 PDILT TMPRSS3 SPDYE8 PRPF18 N4BP3 CENPS-CORT FAR1 ZSCAN26 CAPZA3 FETUB PPP1R16B CXCR6 LNCOG SPDYE14
AADACL3 GLP2R DEFB127 ZNF800 CABLES1 KIF20B DNAAF9 CLDN11 KRT222 MROH2B ERI1 ARHGEF10 PCDHA12 TNP2 AKR1C1 POLG2 FIBIN SLC34A2 TEK TMEM272 DDX23 PTGFR FUT5 EIF3F ZRANB1
SMARCAD1 TTC17 ACCSL CDC14A TARS1 KRT23 FAM227B LIPF FKBP1C SOX4 SMCO1 KRTAP19-1 SPRR1B ZNF839 ABHD2 ESD L3MBTL3 BRIX1 SPRR3 MUCL1 FPR3 GALNT1 ZC2HC1B OR2G2 SEC23A
HPGDS GEMIN2 GP5 PSMA3 LRRC74A ANGEL1 SLC25A48 SRI TRIM8 EBLN2 OTOGL FBXO9 UBE2D2 SLC46A3 LYPD5 NME4 ZNF814 GFRA3 KIAA1586 ZNF283 CYP3A7-CYP3A51P CHD6 PMEL SUN5 SPAM1
SMIM10 PCDHB16 CTSL VSIG2 EPHA3 DAB2 MS4A12 PNKD GJA10 CLEC1B PTPN2 GSTO1 KRT28 CCL18 OR3A3 TNFSF11 PNLIPRP1 PBOV1 EPPIN-WFDC6 INPP4A UBE2NL ZSCAN21 MAGEB4 ATP5F1B NAT8
SPANXA2 PCED1B TOX4 SLC25A27 CYP39A1 OR4L1 COL28A1 CPB2 GDNF CSRP1 CCDC192 ABCE1 CPA2 LCE5A NLRP8 RWDD1 RGMB EPGN OR2B11 TACC1 KDM4C SNTN SMAD4 HLX CABIN1
OSBPL1A KRTAP1-1 TMEM244 GSTA5 MAGEC3 SASH1 SMCP SPATA20 ANP32D CCL25 OR51B6 AP5M1 TCAF1 HECA SSU72L5 RPE65 ZMAT2 PPDPFL DSPP ZFAND5 SON POU2AF2 PIAS1 APOBEC4 TENT5D
ZNF429 CA3 GTF2I SPTA1 SULT1C4 GPR171 PDE3A PPM1B HYLS1 CRYGA ATP6V1B2 PLAAT3 CRNKL1 PRSS58 CUBN SLC2A2 CALHM5 NR5A2 HIC2 EQTN OLFML1 MRPL37 COQ5 FNDC8 WLS
GFRA2 PCDHA3 NOBOX RNASE12 RBMXL2 TMEM225 CP ENKUR MALRD1 SPATA13 CAGE1 KCNE2 CFHR3 AQP11 KRTAP13-1 DEFB130A DEFB130B ABCB4 PCDHGB6 LGALS9 B3GNT5 TRO OR6C1 HIF1AN ITGA10
MCTS1 IGHMBP2 ANKRD1 MRPL21 DTX4 TFF3 RBM14-RBM4 CEACAM21 TMCO5A PSMC2 SRY DNAL1 ANAPC15 OR6F1 RRH KLF7 ZNF354B PRMT6 RTCA ATP12A SIDT1 LIMS1 NPRL3 OR10A5 PCDHB7
SSU72L3 ARTN VPS13B BUB1 HTR2A MLXIP TMEM144 FMO4 OR10H4 KRTAP3-3 GTF2F2 MAGED4 CSRNP3 CFAP206 SYT1 FSCB CCNB2 KLRF2 PPP1R3A MC2R GABRA2 ZNF888 CCDC126 SELENOI KLF5
GPR82 KIF4B ATP1A4 FAM153A REP15 PAN3 TRIM51G STAP2 PGC SUGCT DDI2 PADI1 CYP4B1 GAGE12B IFI44L SNTB2 FGL1 COPB2 FAM221A HBS1L NAB1 PTN ADD3 H1-7 LRRC37A2
DUXB ASDURF AGO1 IL23R GTF2E2 ZNF688 SHROOM3 SSU72L6 TSPAN33 CYP20A1 ST18 FAM114A2 MFAP3 POLR1A RNF215 ARFIP1 EEF1AKMT4-ECE2 HSBP1 DYNC2LI1 OR12D2 RAB9B SOX7 BASP1 FILIP1 SERPINA7
ZPBP PLEKHS1 ADH6 RXFP1 AASDHPPT SPINT4 PITRM1 TMPRSS11B OR4K15 SPAST MAEA KLRD1 TMEM181 MFSD11 UCHL1 OR8H2 APOL5 RAP2C ZNF771 TTC8 TPD52 LMNTD1 TSHB MPV17L2 FAM114A1
ADAD1 CCDC117 RGS4 CCDC54 TAS2R16 SCHIP1 IFIT3 SNX24 OR4F17 PCDHA4 FGF13 OR52B6 DPYD SLMAP CCDC92 RAD50 LMAN1L IL5 HIPK3 NEO1 FRMPD2 IHO1 MON1B SPDYE16 FBXL19
KLHL28 CDC7 RPL4 SPINT1 ZNF268 OR7A5 SETDB2 SLC25A43 NEIL2 TAAR2 SRP14 PSG8 PCDHGA4 COLEC10 ABCD3 DIXDC1 RAD18 RCAN2 PHC1 FBXO27 MEIOSIN ACY1 LLPH GH1 NTNG2
APOA1 ANGPTL3 LMLN TZMP1 DRC9 FRMD4A NECAP1 SLC15A2 ABCC11 GLIPR1L1 CXXC4 NDUFS4 TLE2 FAM217A YAP1 PLPPR2 IFIT1B POU1F1 OR4C15 TRIM77 IL17RB CHEK1 TAS2R13 OR51E2 OR51C1
KERA DNAJA3 IPCEF1 KIF1C-AS1 PLS1 HOXB8 CLDN22 RNF183 SPRY3 PRELP SPDYE21 CYP1B1 OR2H2 IL12RB2 CADPS2 IFRD1 USP30 TTC32 ZNF763 VBP1 KRTAP6-1 ETFRF1 DNAI7 AOAH RHAG
GASK1A RPTN ZNF35 AOX1 SYCP1 RBMS2 STX11 CYTH4 KRTAP9-1 NMUR2 MYRFL SLC25A46 ARPC4-TTLL3 ITCH CKAP5 SERPINB12 DPT ZNF2 TCIM ZNRF1 DTWD1 CFAP54 DIO2 PI4K2A TAF11L13
TAF11L3 RHD PPP1R3F LPA LRRCC1 CCDC134 SCGB2A1 FNDC3A MS4A3 COPS2 AQP9 KLRC3 AMN1 MTMR3 COBLL1 ZNF419 UBXN10 PWP2 PBLD STIM2 SPATA9 ZBED5 NDUFA2 OR4K1 EID3
ADORA3 KRTAP19-6 OR51I2 PAIP2B HOXC5 C1QTNF9B HIKESHI ITGAL RPA3 SUFU GSTO2 WSCD1 FAM236B OR10Z1 LLGL1 UNC119B TGM4 KRT75 SLC25A42 LTBP1 ELAPOR1 TFAP2D PPFIBP1 GPRIN1 SGPP2
ZNF682 SPMIP6 PLCL1 NCKAP5 INO80C ARL14EPL OOSP4A CNGB3 ZBED3 MMRN1 ZNF540 DNAJC10 OR8K3 TAF1D MED17 OR2T27 HCN3 C1QTNF9 ANXA2 CNDP2 LYN PTPN23 LCE2B ALG14 OR51A7
OR8G3 POLH RASSF6 BCL7A ASB17 CLCA1 GPRC5A KNG1 FRMD7 SNX27 DRC11L SLC17A2 TCTN2 HDLBP DEFB112 BMP3 TAAR1 ARID5B RASSF9 TELO2 OR2J1 DLC1 OR2T6 CRIPTO3 PGK2
OR51F2 OR4C6 MYH2 ETFBKMT NCOA3 PSMG4 IL10 MPND ZNF8 NR2F2 MCM7 SEC23B ORM1 ORM2 LRRC19 PRR9 ZNHIT3 HBB CTNNB1 LCMT1 ARHGAP9 PYDC5 RAB33B MEPE AFF3
CALR3 SMOX CEP41 SLC22A9 LGALS3 SLC39A10 TNFSF10 FLG SMARCA2 TAB2 SLC25A30 INPP1 TAF1 ADAMTS3 OR6N2 HDAC8 OR56A4 LYZL2 GTSF1L NEMF ARHGEF12 PPBP COL10A1 OR13H1 CLVS1
SPATA31H1 PLAC8 SPANXA1 SNURF KCNJ15 TTC38 BLOC1S3 MTHFD2L MPP4 TCP11L2 HIVEP2 SHC4 PHAX SLC17A6 SLC29A1 RPA4 ACSM2A KLKB1 LY6S-AS1 IBSP SST LCE2D ARHGEF28 ADCY10 MTX1
ATP10B HHLA1 GNG2 AZGP1 OR13F1 BICD1 NUBP2 THBS3 CLDN12 TTC23 HLA-G HSD17B11 NFE2 COPZ1 POLR3GL MS4A15 ANKRD34A EPHX4 CFAP74 MCMDC2 FOXD4L1 FOXD4L3 TSPAN16 SOSTDC1 GATB
TCEAL4 IFNA17 SPAAR OR14L1 KRT36 ZNF420 HEMGN LYZL4 ALG13 SPX DOCK4 PI16 BEND5 NOTCH2 MUC7 OR56B4 HEPN1 AHSP PRC1 BOD1L2 EPB42 PLEKHG7 NPIPB9 PRPF38B CST7
MEST HOXB5 ST8SIA5 UXT FABP6 CCDC141 TARP AKAP6 CHODL SUB1 ATF7IP2 MGAT4D MYH8 GBP2 IL18RAP NCOA4 JAKMIP2 DHX34 TMEM176A COLEC11 BCAR1 DNM3 RAB15 TRIOBP ART3
DAPK2 ARIH1 MT1F PGM5 MROH2A OSBPL6 CNTNAP4 REELD1 RAD51B SYTL5 CYP7A1 HERPUD1 CEP135 ANKRD13A MYPN RTF2 MAIP1 BPNT1 HVCN1 LRRFIP2 LRRC39 OR5I1 TNFSF18 CD300LB PCDHB8
MAGEB10 ZNF491 POLA1 CUL4B TASOR2 PIK3IP1 PACRGL AGPAT1 ANKRD30B MYL7 CLEC16A RNF5 TNIP3 PEX19 VEPH1 IFNAR2 TNNT2 OR2Z1 LYRM1 OR2L8 GBP5 JHY ERLN KRTAP2-3 SRD5A3
LHX2 ZNF474 ANXA1 ZNF234 MTTP TANGO6 FAM170A CEBPZOS DLGAP5 PSMD11 CHURC1 SPANXD ZNF135 NHERF2 LOC102724023 MAGOHB SH3RF2 OR8D4 POLR2F CHURC1-FNTB HOXC12 SPRY1 MPHOSPH8 ALG8 CLRN3
KRT7 SLCO1C1 HBD ZNF451 KITLG GOLGA6L9 GOLGA6L4 FOXD4L4 IFT56 SLC47A1 ZBTB8A CYP2C18 SLCO2A1 CTNNA2 CRYGS TRIM40 USP53 RBM3 CD163L1 BPHL SPDYA ACE2 FBXW10B OR10J4 OR6C75
PARP4 DDX56 TRIM49D2 SCG3 ZNF684 ZNF223 PHF14 MYOCOS CBY2 TEX51 RSPH10B SLAIN1 POC1B-GALNT4 ADGRF4 MMP8 LOXL1 CFAP58 KCNE1 CA14 OGN ANKEF1 UNC13C SLC35G5 SSBP3 PDPK1
CCDC196 SPMIP11 FCER1A COX7A2L KNTC1 TMEM107 APBA2 TRIM22 PTBP2 ZNF165 PDE8B EXOC6 MSANTD3-TMEFF1 LRCH2 ZNF177 TNFSF8 CFAP73 CFI KRTAP26-1 TCP11X1 HTR1E HHLA2 STK32A TECTB KAT8
NFKBIL1 VPS8 KHNYN UGT2B28 ZNF460 TSPAN6 TMPRSS4 FRG2C OR51E1 OR9H1 TAGLN IGIP CD200R1 HERC3 GABRR2 ALAS1 CDC42SE2 SCIN KLHL24 MAGED2 SMARCAL1 ZNF749 C1QTNF2 IGF1R MTRFR
EXT2 ZNF33A COX6A2 GPR18 OR5AK2 RIOK1 CD200R1L AKAP14 ARHGDIB EGF TTR PELI1 OR10H5 KYAT1 ATP5MGL H3C13 ZFP91 OR5H15 EBLN1 BCKDK ZNF766 CYP4A22 IFT122 RFTN2 CA6
PI15 TPRN LZTS1 GPX8 SAXO5 SORBS3 REG1A TCN2 MPP2 SP2 MDM4 MOGAT2 PCYOX1 ENPP6 LRP12 FCGR2A SOAT1 PES1 SPMIP7 EPB41L1 SMIM18 NFATC4 OR6P1 FAN1 IL17F
ELMOD3 ZNF160 OR7A17 KCNMB1 MIMS2 ENPP2 RETSAT PPIL3 ZNF445 FGG SERPINA2 MUC13 SYAP1 HM13 SPTLC1 LARS2 PPP1R1C MTMR7 CSNK1A1L XIRP2 COL21A1 EFCAB8 ACSF2 LMTK2 DHRS7B
OR14A16 KCNK18 CENPM FTSJ1 ZNF556 NEU3 NME1-NME2 NME1 EHBP1 IAH1 OR10K2 SINHCAF CBLIF SMIM45 DYNC1I2 RIPK2 SMR3A DNAJC12 ZFP64 HYPK SLC28A3 TPBG RSPH6A OR1Q1 SLC25A18
TPP2 KLB MINAR2 DUOX2 DUOXA2 FABP12 MTAP HNRNPA1L2 FTO DNAI2 WDR36 ADGRG1 GDF11 VPS35L H2AJ SPATA17 MNDA TMEM33 ZNF512 RNF125 SPANXN3 OR5T3 FAAH2 SLC7A2 KCNH5
NUDT12 NELL2 CAPRIN1 METAP2 NPVF SRPK2 FAM13C OR8J1 TP63 PKIA ALDH3B2 C1QB CASP5 TANC2 ATP13A5 OPN3 CSN1S1 MDFIC2 OOSP4B LSM5 CHRNA1 HSD17B4 AVL9 ZNF479 RALA
FNDC3B MAGEA8 IGFL2 CLDN7 CGNL1 PPOX RPF1 LINGO4 H2AC4 NIT1 CXCR2 ZFX OR5A2 PFDN2 SCN2B GLYCTK KRTAP23-1 TLR1 TLR6 FAM133B LSM11 FMC1-LUC7L2 SRBD1 RPGRIP1 PPIH
METTL21C TTPAL RPEL1 SLC2A14 ATP1B1 OR2B6 EHD2 RPL41 CFHR5 OR52K2 IARS2 GMCL2 CDH26 ATP10D MYF5 GABRG3 MYOZ1 SGIP1 TMEM123 PSMC1 OR52A5 WDR88 SP140 TMEM38B FAM241A
PCNX1 TSPAN19 CEP120 CRADD PCDHGB7 LRRIQ1 GLYAT ANKRD26 STARD6 HRNR CRYBA1 KLRB1 GJE1 UBAP1L ZBP1 SLC13A3 PAGE2B RNF133 SMIM10L2B TEP1 CWF19L2 GCNT7 RPS4Y2 SAMD7 GRIA3
AGO4 IFI16 TPH2 NUDT15 ZNF16 SLC45A2 MINAR1 RLF TPD52L1 OR4D5 KANSL1L CACTIN MRLN KRTAP5-2 C1D PNISR SSBP1 ASB9 DGCR6L PRDM9 STAB2 ZP3 EIF3C ISCU CDK5RAP2
TLR3 STON1-GTF2A1L BCO2 OR51M1 CEACAM6 HAO1 SLCO1B3-SLCO1B7 LIN7C BDH1 CACNA1E ARMC5 CTAGE8 LIMCH1 OLR1 DUSP28 HTR2B MEPCE PCYT1B HTN3 CHTF8 FMN2 SFXN1 MYOT STYX DERPC
OPRPN TMEM67 MYO3B XPO1 SMARCB1 TSSK2 UQCRHL LIPC DMXL1 STK26 SLC35A5 METTL6 PHF20L1 VCAN EIPR1 CALM1 RIPPLY2 LYG2 TM9SF3 EXOSC7 ZNF644 UGT1A1 USP21 GRXCR1 PMP22
CEP20 MACROD2 ANKFN1 WDR7 SMR3B ZKSCAN3 TBC1D23 GUCY2D MED12 NRBF2 CCNB1 LYRM9 CDC37L1 OR2A14 MTREX ABCB7 AGR3 PRDX3 GALM SLC10A4 PTCD3 KRTAP15-1 TEX50 OR5T2 OR2T11
PLA2G4E VOPP1 GPNMB ARL8B PRSS37 TOMM7 G6PC2 IL2RA MTERF3 CYP2C19 GALNT14 PF4V1 PBX1 GLIS2 HYAL4 HPCAL1 ZNF175 CIBAR1 FOXP3 ANKS6 NRAS TMPRSS11F PIK3CG DDX18 DHX29
SLC38A9 P2RY13 CLEC4M MRPS21 AGR2 ISY1-RAB43 AGMO ZNF324B GPR183 TMEM71 EXO5 CLEC6A BABAM2 IARS1 RRM1 TRMU BCAP29 ZNF705D OR1B1 EYA1 MS4A6E RIMOC1 GPC6 GLRB WDR5
OGDH SLTM MYL12B AMELX DHX36 ZNF879 MAP7D1 LDHB HMGB4 SPATA7 PCDHGB2 SLC44A2 OASL SRGN KICS2 SLC60A2 WDR43 WDR74 GPD2 R3HDM2 RNASE9 MRPL9 TLR4 CGAS PLA2G4F
RIOK2 LRIT3 TM9SF2 TRUB1 SLC5A11 TSLIG3B PRR27 MRPS30 DEFB126 METTL4 NDC80
